Organism: Homo sapiens
Source: Harmonizome
Statements describing functions of genes distilled from biomedical publications

## np95
Genes: DNMT3A, DNMT3B, UHRF1

## catabolize
Genes: GLS, PNPLA2, TDO2

## m280
Genes: CX3CR1, CXCR3

## atf3fl
Genes: ASNS, ATF3, ATF4, CEBPB

## evi
Genes: RUNX1, WLS

## coexpresses
Genes: CD79A, CDH5

## ccm1
Genes: CCM2, ITGB1BP1, KRIT1, NUPR1, PDCD10

## ctfg
Genes: CCN2, ILK

## er8
Genes: CYP1A1, CYP1A2, NR1I3

## mkp1dependent
Genes: DUSP1, SMAD3, SMAD4

## cagcaa
Genes: AR, ATXN2, NCOA3, TAF1, TBP

## splenectomy
Genes: IL2RA, MS4A1, SELP

## eddp
Genes: CYP1A2, CYP3A4

## malsrf
Genes: MRTFA, SRF

## rhbdd1
rhomboid domain containing 1.  (NCBI Entrez Gene Database, 84236)
Genes: BCL3, JUN, RHBDD1

## immunoreconstitution
Genes: FAS, FASLG

## exonskipping
Genes: DMD, PLP1, RGR, SLC1A2

## c31a
Genes: CDKN1A, MDM2, XRCC5

## krev
Genes: HEG1, ITGB1BP1, KRIT1, RAP1A, SNX17

## nonbrca
Genes: BRCA1, BRCA2

## cc2d1b
coiled-coil and C2 domain containing 1B.  (NCBI Entrez Gene Database, 200014)
Genes: CC2D1A, CHMP4B

## elmod1
ELMO/CED-12 domain containing 1.  (NCBI Entrez Gene Database, 55531)
Genes: ELMOD1, ELMOD2, ELMOD3, SIGMAR1

## p2ry5
Genes: LIPH, LPAR6, RB1

## ln10
Genes: LAMA5, LAMB1, LAMC1, MMP14

## usp46mediated
Genes: AKT1, PHLPP1, USP46

## cmad2
Genes: BUB1B, MAD1L1, MAD2L1, TTK

## etrogens
Genes: IGF1, IGFBP3

## ser313
Genes: SLC19A1, STXBP1

## sumoylationdependent
Genes: NR1H2, NR5A2, PSIP1, TP53

## extrastriatal
Genes: DRD1, DRD2, DRD3, HTT, SLC6A3, SLC6A4


Collection: GeneRIF Biological Term Annotations
